box H/ACA telomerase RNP complex (GO:0090661)
Homo sapiens, miEAA, GO Annotations indirect mature

microRNAs (10):
hsa-miR-124-3p hsa-miR-151a-5p hsa-miR-155-5p hsa-miR-16-5p hsa-miR-218-5p hsa-miR-25-3p hsa-miR-26b-5p hsa-miR-324-3p hsa-miR-330-5p hsa-miR-935
